Organism: Mus musculus
Source: CellMarker 2.0
Tissue: Pancreas
Condition: Pancreatic Ductal Adenocarcinoma

Marker genes (1):
- Itgam (integrin alpha M): experiment (PMID 32076273)

Cell type: Myeloid cell, Pancreas, Pancreatic Ductal Adenocarcinoma
Cell Ontology: CL:0000763
Papers: ILC2s amplify PD-1 blockade by activating tissue-specific cancer immunity. Nature 2020 (PMID 32076273)
